Organism: Mus musculus
Source: miEAA, miRWalk GO mature

microRNAs (8):
- mmu-miR-17-5p
- mmu-miR-181a-5p
- mmu-miR-19b-3p
- mmu-miR-297a-5p
- mmu-miR-301b-3p
- mmu-miR-324-3p
- mmu-miR-34b-5p
- mmu-miR-758-3p

microRNA set: GO0008430 selenium binding
